GO term: biological_process (part 1 of 2)
Species: Mus musculus
Database: Gene Ontology annotations
Description: A biological process is the execution of a genetically-encoded biological module or program. It consists of all the steps required to achieve the specific biological objective of the module. A biological process is accomplished by a particular set of molecular functions carried out by specific gene products (or macromolecular complexes), often in a highly regulated manner and in a particular temporal sequence.
Identifier: GO:0008150
Synonyms: biological process; physiological process
Child terms with annotated genes: immune system process (2331); cellular process (18971); viral process (173); reproductive process (1788); multicellular organismal process (7690); developmental process (6128); growth (557); locomotion (361); homeostatic process (1759); pigmentation (112); biological process involved in interspecies interaction between organisms (1713); rhythmic process (253); response to stimulus (9629); localization (4510); biological process involved in intraspecies interaction between organisms (77); biological regulation (13725); detoxification (156)
Aspect: biological process
Further genes annotated only to more specific terms: 20486
Evidence codes: IEA electronic annotation; ND no data

Genes annotated directly (1):
- Mir105 (microRNA 105): involved in, ND; IEA

Genes annotated directly: involved in, ND (5350):
0610012D04Rik, 0610030E20Rik, 0610039H22Rik, 1010001B22Rik, 1110002E22Rik, 1110002O04Rik, 1110004F10Rik, 1110020A21Rik, 1110028F18Rik, 1110032F04Rik, 1110035H17Rik, 1110036E04Rik, 1110038F14Rik, 1110058D11Rik, 1110059E24Rik, 1110059G10Rik, 1110065P20Rik, 1190028D05Rik, 1200007C13Rik, 1500009L16Rik, 1500026H17Rik, 1500035N22Rik, 1600012H06Rik, 1600014C23Rik, 1600019K03Rik,
1600023N17Rik, 1600025M17Rik, 1600027J07Rik, 1600029I14Rik, 1700001D01Rik, 1700001F09Rik, 1700001G11Rik, 1700001G17Rik, 1700001J03Rik, 1700001K19Rik, 1700001K23Rik, 1700001N15Rik, 1700001O22Rik, 1700003D09Rik, 1700003E16Rik, 1700003E24Rik, 1700003F12Rik, 1700003I16Rik, 1700003L19Rik, 1700006F04Rik, 1700007F19Rik, 1700007J10Rik, 1700007M16Rik, 1700007P06Rik, 1700008B11Rik,
1700008C04Rik, 1700008J07Rik, 1700008N11Rik, 1700008O03Rik, 1700009C05Rik, 1700010B13Rik, 1700010D01Rik, 1700010I14Rik, 1700010K23Rik, 1700010K24Rik, 1700011C11Rik, 1700011D18Rik, 1700011L03Rik, 1700011L22Rik, 1700012A03Rik, 1700012B07Rik, 1700012D01Rik, 1700012D16Rik, 1700012E03Rik, 1700012H19Rik, 1700012I11Rik, 1700012J15Rik, 1700013D24Rik, 1700013G24Rik, 1700013N06Rik,
1700014B07Rik, 1700014F14Rik, 1700014L14Rik, 1700015C15Rik, 1700015C17Rik, 1700015I17Rik, 1700015O11Rik, 1700016B01Rik, 1700016F12Rik, 1700016H13Rik, 1700016J18Rik, 1700016L04Rik, 1700016P04Rik, 1700017I07Rik, 1700017J07Rik, 1700017L05Rik, 1700017M07Rik, 1700018A23Rik, 1700018B08Rik, 1700018B24Rik, 1700018F24Rik, 1700018L02Rik, 1700018P08Rik, 1700019A02Rik, 1700019F05Rik,
1700019G24Rik, 1700019P21Rik, 1700020A23Rik, 1700020D12Rik, 1700020D14Rik, 1700020L24Rik, 1700020M21Rik, 1700020N01Rik, 1700020N15Rik, 1700020N18Rik, 1700021F02Rik, 1700021G15Rik, 1700021J08Rik, 1700021L23Rik, 1700021N21Rik, 1700021P04Rik, 1700022H01Rik, 1700022H16Rik, 1700022N22Rik, 1700023C21Rik, 1700024B05Rik, 1700024B18Rik, 1700024G13Rik, 1700025B11Rik, 1700025C18Rik,
1700025D23Rik, 1700025F24Rik, 1700025G04Rik, 1700025H01Rik, 1700025J12Rik, 1700025K24Rik, 1700025N21Rik, 1700025N23Rik, 1700025O08Rik, 1700026J14Rik, 1700027A07Rik, 1700027F06Rik, 1700027F09Rik, 1700027H10Rik, 1700028M03Rik, 1700029E06Rik, 1700029F12Rik, 1700029H14Rik, 1700030A11Rik, 1700030C10Rik, 1700030C14Rik, 1700030E10Rik, 1700030J22Rik, 1700030K09Rik, 1700030L20Rik,
1700030O20Rik, 1700031A10Rik, 1700031F05Rik, 1700031L13Rik, 1700034B16Rik, 1700034E13Rik, 1700034J05Rik, 1700036G14Rik, 1700036O09Rik, 1700037C06Rik, 1700037C18Rik, 1700037F03Rik, 1700037F24Rik, 1700039E22Rik, 1700039M10Rik, 1700039M15Rik, 1700040D17Rik, 1700040F17Rik, 1700040L08Rik, 1700041A01Rik, 1700041C23Rik, 1700041I07Rik, 1700041M05Rik, 1700042D02Rik, 1700042O10Rik,
1700044C05Rik, 1700044K03Rik, 1700045H11Rik, 1700046C09Rik, 1700047E10Rik, 1700047F07Rik, 1700047L14Rik, 1700048F04Rik, 1700048M11Rik, 1700049E17Rik1, 1700049E22Rik, 1700049J03Rik, 1700051A21Rik, 1700052I22Rik, 1700052K11Rik, 1700054K02Rik, 1700054K19Rik, 1700054M17Rik, 1700055C04Rik, 1700056N10Rik, 1700058P15Rik, 1700060C16Rik, 1700060C20Rik, 1700060J05Rik, 1700060O08Rik,
1700061E17Rik, 1700061E18Rik, 1700061F12Rik, 1700061I17Rik, 1700061J23Rik, 1700061N14Rik, 1700063A18Rik, 1700063H04Rik, 1700063H06Rik, 1700063O14Rik, 1700064J06Rik, 1700064M15Rik, 1700065J11Rik, 1700065L07Rik, 1700065O20Rik, 1700066C05Rik, 1700066J03Rik, 1700066N21Rik, 1700066O22Rik, 1700067G17Rik, 1700067P10Rik, 1700069P05Rik, 1700071G01Rik, 1700072B07Rik, 1700072G22Rik,
1700072O05Rik, 1700074H08Rik, 1700080G11Rik, 1700081H04Rik, 1700083H02Rik, 1700084C06Rik, 1700084D21Rik, 1700084E18Rik, 1700084M14Rik, 1700085C21Rik, 1700086P04Rik, 1700088E04Rik, 1700091H14Rik, 1700092C02Rik, 1700092C10Rik, 1700092K14Rik, 1700093J21Rik, 1700094M24Rik, 1700095A13Rik, 1700095A21Rik, 1700095J03Rik, 1700095J12Rik, 1700095K22Rik, 1700096J18Rik, 1700096K18Rik,
1700096P03Rik, 1700097N02Rik, 1700101I11Rik, 1700101O22Rik, 1700104L18Rik, 1700105P06Rik, 1700108J01Rik, 1700108N06Rik, 1700108N11Rik, 1700109G15Rik, 1700109H08Rik, 1700109I08Rik, 1700109K24Rik, 1700111E14Rik, 1700111N16Rik, 1700112H15Rik, 1700112K13Rik, 1700112M02Rik, 1700113B09Rik, 1700113H08Rik, 1700119H24Rik, 1700120B22Rik, 1700120C18Rik, 1700120G11Rik, 1700121C08Rik,
1700121L03Rik, 1700121L16Rik, 1700121N20Rik, 1700122H20Rik, 1700122O11Rik, 1700123J17Rik, 1700123K08Rik, 1700123O20Rik, 1700123O21Rik, 1700124M09Rik, 1700125G02Rik, 1700125G22Rik, 1700126A01Rik, 1700126G02Rik, 1700126H18Rik, 1700128E19Rik, 1700129C05Rik, 1810007C17Rik, 1810007D17Rik, 1810008B01Rik, 1810009A15Rik, 1810010H24Rik, 1810012K08Rik, 1810012K16Rik, 1810013A23Rik,
1810018F18Rik, 1810030O07Rik, 1810044D09Rik, 1810049J17Rik, 1810055G02Rik, 1810062G17Rik, 1810063I02Rik, 2010001A14Rik, 2010001M07Rik, 2010003K11Rik, 2010009K17Rik, 2010013B24Rik, 2010015M23Rik, 2010103J01Rik, 2010106C02Rik, 2010106E10Rik, 2010109A12Rik, 2010110E17Rik, 2010110G14Rik, 2010320M18Rik, 2200002D01Rik, 2200002J24Rik, 2210008F06Rik, 2210011K15Rik, 2210017I01Rik,
2210039B01Rik, 2210404E10Rik, 2210408I21Rik, 2210411M09Rik, 2210414B05Rik, 2210416O15Rik, 2210417A02Rik, 2210420H20Rik, 2300009A05Rik, 2310002D06Rik, 2310003L06Rik, 2310003N18Rik, 2310005A03Rik, 2310005E17Rik, 2310009B15Rik, 2310011J03Rik, 2310015A10Rik, 2310015K22Rik, 2310016D03Rik, 2310016D23Rik, 2310020H05Rik, 2310022A10Rik, 2310022B05Rik, 2310026I22Rik, 2310026L22Rik,
2310030A07Rik, 2310030G06Rik, 2310031A07Rik, 2310033P09Rik, 2310043L19Rik, 2310043M15Rik, 2310043O21Rik, 2310044K18Rik, 2310057J18Rik, 2310057M21Rik, 2310061I04Rik, 2310068J16Rik, 2310074N15Rik, 2310079G19Rik, 2310081J21Rik, 2310081O03Rik, 2410002F23Rik, 2410003L11Rik, 2410004B18Rik, 2410004I01Rik, 2410006H16Rik, 2410012E07Rik, 2410021H03Rik, 2410022M11Rik, 2410080I02Rik,
2410124H12Rik, 2410137M14Rik, 2500004C02Rik, 2510002D24Rik, 2510003B16Rik, 2510017J16Rik, 2510039O18Rik, 2600006K01Rik, 2610020C07Rik, 2610020F03Rik, 2610027K06Rik, 2610028H24Rik, 2610035F20Rik, 2610204G07Rik, 2610303G11Rik, 2610306M01Rik, 2610318N02Rik, 2610507I01Rik, 2700012I20Rik, 2700068H02Rik, 2700070H01Rik, 2700089I24Rik, 2810002D19Rik, 2810013P06Rik, 2810025M15Rik,
2810049E08Rik, 2810402E24Rik, 2810404F17Rik, 2810404M03Rik, 2810405F15Rik, 2810405F17Rik, 2810414N06Rik, 2810425M01Rik, 2810432F15Rik, 2810454H06Rik, 2810455O05Rik, 2810459M11Rik, 2810471M01Rik, 2900005J15Rik, 2900026A02Rik, 2900041M22Rik, 2900042K21Rik, 2900045O20Rik, 2900057B20Rik, 2900072N19Rik, 2900092C05Rik, 2900092D14Rik, 2900093K20Rik, 3100003L05Rik, 3110004A20Rik,
3110009E18Rik, 3110009F21Rik, 3110015C05Rik, 3110021A11Rik, 3110040M04Rik, 3110040N11Rik, 3110083C13Rik, 3200001D21Rik, 3300002I08Rik, 3300002P13Rik, 4631405J19Rik, 4632404M16Rik, 4632411P08Rik, 4632428C04Rik, 4731419I09Rik, 4732416N19Rik, 4732419C18Rik, 4732463B04Rik, 4732490B19Rik, 4732491K20Rik, 4732496C06Rik, 4831407H17Rik, 4831440D22Rik, 4831440E17Rik, 4833403J16Rik,
4833407H14Rik, 4833413G10Rik, 4833415N18Rik, 4833417C18Rik, 4833419F23Rik, 4833420G17Rik, 4833439L19Rik, 4921504E06Rik, 4921507G05Rik, 4921508D12Rik, 4921509A06Rik, 4921509O07Rik, 4921511C10Rik, 4921511I17Rik, 4921513I08Rik, 4921515E04Rik, 4921517D22Rik, 4921518K17Rik, 4921521D15Rik, 4921522P10Rik, 4921523L03Rik, 4921524J17Rik, 4921524L21Rik, 4921525O09Rik, 4921529L05Rik,
4921531C22Rik, 4921531P14Rik, 4921536K21Rik, 4921539E11Rik, 4922502H24Rik, 4922502N22Rik, 4930401C15Rik, 4930401G09Rik, 4930401O10Rik, 4930401O12Rik, 4930402C01Rik, 4930402K13Rik, 4930403D09Rik, 4930403P22Rik, 4930404A05Rik, 4930404I05Rik, 4930404I20Rik, 4930405A10Rik, 4930405A21Rik, 4930405H06Rik, 4930405J17Rik, 4930405L22Rik, 4930406D18Rik, 4930407G08Rik, 4930407I10Rik,
4930407I19Rik, 4930408K08Rik, 4930412B13Rik, 4930412C18Rik, 4930412E21Rik, 4930412F09Rik, 4930412M03Rik, 4930413E15Rik, 4930413F20Rik, 4930413G21Rik, 4930413M19Rik, 4930414N06Rik, 4930417O22Rik, 4930419G24Rik, 4930422C21Rik, 4930422M22Rik, 4930425K10Rik, 4930425O10Rik, 4930428D20Rik, 4930428G15Rik, 4930428O21Rik, 4930429B21Rik, 4930429D17Rik, 4930429F11Rik, 4930429F24Rik,
4930430F21Rik, 4930430J02Rik, 4930431F10Rik, 4930431P03Rik, 4930432H08Rik, 4930432J09Rik, 4930432O09Rik, 4930433B08Rik, 4930433I11Rik, 4930433J02Rik, 4930433N12Rik, 4930434B07Rik, 4930434J06Rik, 4930434O05Rik, 4930437M23Rik, 4930438E09Rik, 4930439D14Rik, 4930441H08Rik, 4930441J16Rik, 4930442L01Rik, 4930443O20Rik, 4930444E06Rik, 4930444F02Rik, 4930444M15Rik, 4930444P10Rik,
4930445B16Rik, 4930445N08Rik, 4930447F04Rik, 4930447J18Rik, 4930447K03Rik, 4930448A20Rik, 4930448D08Rik, 4930448F12Rik, 4930448H16Rik, 4930448I06Rik, 4930448I18Rik, 4930449E18Rik, 4930452A19Rik, 4930452G13Rik, 4930452N14Rik, 4930453H23Rik, 4930453L07Rik, 4930453O03Rik, 4930455C13Rik, 4930455D15Rik, 4930455G09Rik, 4930455H04Rik, 4930455J16Rik, 4930456L15Rik, 4930458A03Rik,
4930458B22Rik, 4930458D05Rik, 4930459L07Rik, 4930461G14Rik, 4930465I24Rik, 4930465K10Rik, 4930466I24Rik, 4930467K11Rik, 4930469K13Rik, 4930470G03Rik, 4930470H14Rik, 4930470O06Rik, 4930471C04Rik, 4930471D02Rik, 4930471L23Rik, 4930473A02Rik, 4930473D10Rik, 4930473O22Rik, 4930474G06Rik, 4930474H20Rik, 4930474M22Rik, 4930474N09Rik, 4930477E14Rik, 4930477N07Rik, 4930478K11Rik,
4930478L05Rik, 4930479D17Rik, 4930479H17Rik, 4930480E11Rik, 4930480G23Rik, 4930480K15Rik, 4930480M12Rik, 4930481B07Rik, 4930482G09Rik, 4930483J18Rik, 4930483K19Rik, 4930483O08Rik, 4930484H19Rik, 4930486F22Rik, 4930486I03Rik, 4930487D11Rik, 4930487H11Rik, 4930488B22Rik, 4930488N15Rik, 4930500F10Rik, 4930500L23Rik, 4930502A04Rik, 4930502E09Rik, 4930503E14Rik, 4930503O07Rik,
4930504C09Rik, 4930504D19Rik, 4930505G20Rik, 4930505K13Rik, 4930505K14Rik, 4930505M18Rik, 4930505N22Rik, 4930505O20Rik, 4930506A18Rik, 4930506C21Rik, 4930507D10Rik, 4930509E16Rik, 4930509G22Rik, 4930509H03Rik, 4930509J09Rik, 4930509K18Rik, 4930510E17Rik, 4930511A08Rik, 4930511E03Rik, 4930511M18Rik, 4930511O05Rik, 4930512M02Rik, 4930512P04Rik, 4930515B02Rik, 4930515G01Rik,
4930515L03Rik, 4930515L19Rik, 4930517E11Rik, 4930517L18Rik, 4930517M08Rik, 4930518C09Rik, 4930518I17Rik, 4930518J20Rik, 4930518J21Rik, 4930518P08Rik, 4930519D14Rik, 4930519G04Rik, 4930519K11Rik, 4930520M14Rik, 4930520P13Rik, 4930521E06Rik, 4930521O17Rik, 4930522H14Rik, 4930522N08Rik, 4930522O17Rik, 4930523C07Rik, 4930523O13Rik, 4930524B15Rik, 4930524B17Rik, 4930524C18Rik,
4930524O05Rik, 4930525D18Rik, 4930525G20Rik, 4930526F13Rik, 4930526H09Rik, 4930526L06Rik, 4930527A07Rik, 4930527B05Rik, 4930527E20Rik, 4930527F14Rik, 4930527G23Rik, 4930527J03Rik, 4930528A17Rik, 4930528G23Rik, 4930528H21Rik, 4930528P14Rik, 4930529I22Rik, 4930529K09Rik, 4930529L06Rik, 4930533B01Rik, 4930533D04Rik, 4930533I22Rik, 4930533P14Rik, 4930534D22Rik, 4930535E02Rik,
4930535G08Rik, 4930535L15Rik, 4930535O05Rik, 4930537H20Rik, 4930539C22Rik, 4930539M17Rik, 4930539N22Rik, 4930540M03Rik, 4930540M05Rik, 4930542C12Rik, 4930542C21Rik, 4930542D17Rik, 4930544D05Rik, 4930545E07Rik, 4930545H06Rik, 4930545L08Rik, 4930545L23Rik, 4930547E08Rik, 4930547E14Rik, 4930547H16Rik, 4930548J01Rik, 4930548K13Rik, 4930549C15Rik, 4930549G23Rik, 4930551I15Rik,
4930551L18Rik, 4930551O13Rik, 4930552N02Rik, 4930552P12Rik, 4930553C11Rik, 4930553E22Rik, 4930553P18Rik, 4930554G24Rik, 4930554H23Rik, 4930554I06Rik, 4930555B11Rik, 4930555B12Rik, 4930555G21Rik, 4930555K05Rik, 4930555M17Rik, 4930555O08Rik, 4930556C24Rik, 4930556G01Rik, 4930556G22Rik, 4930556I23Rik, 4930556J02Rik, 4930556J24Rik, 4930556L07Rik, 4930556N13Rik, 4930557F10Rik,
4930557J02Rik, 4930557K07Rik, 4930558G05Rik, 4930558J18Rik, 4930558J22Rik, 4930558K02Rik, 4930559C10Rik, 4930562A09Rik, 4930562C15Rik, 4930562D21Rik, 4930562F17Rik, 4930563E18Rik, 4930563E22Rik, 4930563F08Rik, 4930563H07Rik, 4930563M20Rik, 4930565D16Rik, 4930565N06Rik, 4930567H17Rik, 4930567J20Rik, 4930567K12Rik, 4930568A13Rik, 4930570N18Rik, 4930571K23Rik, 4930571N24Rik,
4930571O06Rik, 4930572O13Rik, 4930573C15Rik, 4930573H18Rik, 4930573O16Rik, 4930577H14Rik, 4930577N17Rik, 4930578E11Rik, 4930578I06Rik, 4930578M01Rik, 4930578N18Rik, 4930579D09Rik, 4930579F01Rik, 4930579G18Rik, 4930579G24Rik, 4930579H20Rik, 4930579J19Rik, 4930579K19Rik, 4930579M01Rik, 4930579P08Rik, 4930580E04Rik, 4930581F22Rik, 4930583I09Rik, 4930583K01Rik, 4930583P06Rik,
4930586N03Rik, 4930587A21Rik, 4930588G17Rik, 4930588K23Rik, 4930589L23Rik, 4930589P08Rik, 4930590J08Rik, 4930590L14Rik, 4930590L20Rik, 4930591A17Rik, 4930591E09Rik, 4930592A05Rik, 4930592C13Rik, 4930592I03Rik, 4930594M17Rik, 4930595L18Rik, 4930596D02Rik, 4930596I21Rik, 4930597A21Rik, 4930597G03Rik, 4930597O21Rik, 4930598A11Rik, 4930598F16Rik, 4930599N23Rik, 4931402G19Rik,
4931403E22Rik, 4931403G20Rik, 4931403M11Rik, 4931406H21Rik, 4931413I07Rik, 4931419H13Rik, 4931420L22Rik, 4931429L15Rik, 4931429P17Rik, 4931430N09Rik, 4931431B13Rik, 4931431C16Rik, 4931440J10Rik, 4931440P22Rik, 4932413F04Rik, 4932414N04Rik, 4932422M17Rik, 4932430I15Rik, 4932441J04Rik, 4933400B14Rik, 4933401D09Rik, 4933402C05Rik, 4933402J07Rik, 4933402J15Rik, 4933402N03Rik,
4933404G15Rik, 4933404I11Rik, 4933404K08Rik, 4933405E24Rik, 4933405L10Rik, 4933406D12Rik, 4933406G16Rik, 4933406J09Rik, 4933406J10Rik, 4933407E24Rik, 4933407G14Rik, 4933407I08Rik, 4933407L21Rik, 4933408A14Rik, 4933408N05Rik, 4933409D19Rik, 4933409G03Rik, 4933411E06Rik, 4933411E08Rik, 4933411K16Rik, 4933412E24Rik, 4933412O06Rik, 4933413C19Rik, 4933414I15Rik, 4933416E03Rik,
4933416I08Rik, 4933416M06Rik, 4933416M07Rik, 4933416O17Rik, 4933417D19Rik, 4933417E11Rik, 4933421D24Rik, 4933421I07Rik, 4933421O10Rik, 4933422A05Rik, 4933424G05Rik, 4933424H11Rik, 4933424L21Rik, 4933425B07Rik, 4933425D22Rik, 4933426K07Rik, 4933427J07Rik, 4933428C19Rik, 4933428M09Rik, 4933429K18Rik, 4933429O19Rik, 4933430A20Rik, 4933430H16Rik, 4933430I17Rik, 4933430L12Rik,
4933430M04Rik, 4933430N04Rik, 4933431K23Rik, 4933431M02Rik, 4933432G23Rik, 4933432I03Rik, 4933433F19Rik, 4933433G08Rik, 4933433G19Rik, 4933433H22Rik, 4933433N18Rik, 4933435G04Rik, 4933436E23Rik, 4933436I01Rik, 4933438A12Rik, 4933439J24Rik, 4933439N14Rik, 4933440J02Rik, 5031410I06Rik, 5031415H12Rik, 5031425F14Rik, 5031426D15Rik, 5031439G07Rik, 5033403F01Rik, 5033417F24Rik,
5033426E14Rik, 5330411J11Rik, 5330411O13Rik, 5330413D20Rik, 5330426L24Rik, 5330429C05Rik, 5330438I03Rik, 5330439A09Rik, 5330439B14Rik, 5330439K02Rik, 5330439M10Rik, 5430400D12Rik, 5430401F13Rik, 5430402E10Rik, 5430402P08Rik, 5430425K12Rik, 5430427N15Rik, 5430428K19Rik, 5430431A17Rik, 5430434I15Rik, 5430435K18Rik, 5430437J10Rik, 5430440P10Rik, 5530400C23Rik, 5530601H04Rik,
5730403I07Rik, 5730405O15Rik, 5730408K05Rik, 5730409E04Rik, 5730419F03Rik, 5730420D15Rik, 5730435O14Rik, 5730437C11Rik, 5730460C07Rik, 5730488B01Rik, 5730522E02Rik, 5830416I19Rik, 5830468F06Rik, 5830487J09Rik, 5930403L14Rik, 6030440G07Rik, 6030442E23Rik, 6030442K20Rik, 6030458C11Rik, 6030466F02Rik, 6030471H07Rik, 6030498E09Rik, 6230400D17Rik, 6330403N20Rik, 6330410L21Rik,
6330411D24Rik, 6330415B21Rik, 6330420H09Rik, 6430411K18Rik, 6430503K07Rik, 6430548M08Rik, 6430571L13Rik, 6430590A07Rik, 6530402F18Rik, 6530411M01Rik, 6720427I07Rik, 6720483E21Rik, 6820408C15Rik, 6820426E19Rik, 7330404K18Rik, 7420700N18Rik, 7420701I03Rik, 7530416G11Rik, 8030423F21Rik, 8030442B05Rik, 8030443G20Rik, 8030455M16Rik, 8030474K03Rik, 8430419K02Rik, 8430422H06Rik,
8430423G03Rik, 8430430B14Rik, 8430431K14Rik, 8430432A02Rik, 8430436N08Rik, 8430437L04Rik, 9030204H09Rik, 9030404E10Rik, 9030616G12Rik, 9030624G23Rik, 9030625G05Rik, 9130015L21Rik, 9130209A04Rik, 9130401M01Rik, 9130410C08Rik, 9130604C24Rik, 9230009I02Rik, 9230105E05Rik, 9230111E07Rik, 9230112D13Rik, 9230114J08Rik, 9230116L04Rik, 9230116N13Rik, 9230117E06Rik, 9330020H09Rik,
9330102E08Rik, 9330118I20Rik, 9330121J05Rik, 9330133O14Rik, 9330136K24Rik, 9330154K18Rik, 9330159F19Rik, 9330160F10Rik, 9330162012Rik, 9330162B11Rik, 9330175M20Rik, 9330182O14Rik, 9330185C12Rik, 9330188P03Rik, 9330198I05Rik, 9330198N18Rik, 9430014N10Rik, 9430015G10Rik, 9430018G01Rik, 9430019J16Rik, 9430021M05Rik, 9430024E24Rik, 9430038I01Rik, 9430060I03Rik, 9430069I07Rik,
9430073C21Rik, 9430083A17Rik, 9430085M18Rik, 9430093N23Rik, 9430098F02Rik, 9530002B09Rik, 9530014B07Rik, 9530026F06Rik, 9530034A14Rik, 9530034E10Rik, 9530036M11Rik, 9530046B11Rik, 9530051G07Rik, 9530052C20Rik, 9530052E02Rik, 9530062K07Rik, 9530068E07Rik, 9530091C08Rik, 9530097N15Rik, 9630013K17Rik, 9630028I04Rik, 9830166K06Rik, 9930004E17Rik, 9930012K11Rik, 9930022D16Rik,
9930111H07Rik, A030001D20Rik, A030003K21Rik, A030005K14Rik, A030005L19Rik, A030014E15Rik, A130010J15Rik, A130014A01Rik, A130023I24Rik, A130030D18Rik, A1bg, A230028O05Rik, A230056J06Rik, A230056P14Rik, A230059L01Rik, A230065N10Rik, A230070E04Rik, A230083G16Rik, A230083N12Rik, A230108P19Rik, A330009N23Rik, A330032B11Rik, A330035P11Rik, A330041J22Rik, A330043C09Rik,
A330048O09Rik, A330069K06Rik, A330070K13Rik, A330074K22Rik, A330087D11Rik, A330094K24Rik, A430005L14Rik, A430034D21Rik, A430035B10Rik, A430046D13Rik, A430048G15Rik, A430073D23Rik, A430085M09Rik, A430090L17Rik, A430105J06Rik, A530006G24Rik, A530010F05Rik, A530016L24Rik, A530041M06Rik, A530053M12Rik, A530076I17Rik, A530088E08Rik, A530095I07Rik, A630014C17Rik, A630023A22Rik,
A630031M04Rik, A630035G10Rik, A630050E04Rik, A630066F11Rik, A630073D07Rik, A630075F10Rik, A630077J23Rik, A630091E08Rik, A630095N17Rik, A730006G06Rik, A730017L22Rik, A730045E13Rik, A730065G17Rik, A730081D07Rik, A730085K08Rik, A730090N16Rik, A730098A19Rik, A830009L08Rik, A830018L16Rik, A830029E22Rik, A830031A19Rik, A830035O19Rik, A830052D11Rik, A830082N09Rik, A930001A20Rik,
A930002C04Rik, A930003A15Rik, A930006I01Rik, A930006K02Rik, A930006L05Rik, A930007A09Rik, A930009A15Rik, A930011G23Rik, A930013F10Rik, A930014E10Rik, A930015D03Rik, A930018P22Rik, A930019D19Rik, A930023M06Rik, A930024E05Rik, A930024N18Rik, A930029G22Rik, A930041C12Rik, AA672651, AA986860, Aagab, Aard, AB010352, AB041806, AB124611,
Abcf2, Abhd11os, Abhd18, Acap1, Acbd6, Acp7, Acss2os, Acss3, Actl10, Actl11, Actmap, Actr3b, Actrt2, Acvr2b, Acyp1, Acyp2, Adam12, Adam30, Adap2os, Adck2, Adck5, Adgrf2, Adprm, AF357341, Afap1l1,
Afg2b, Agfg2, Ahdc1, AI115009, AI182371, AI413391, AI429214, AI450353, AI467606, AI504432, AI593442, AI597479, AI606473, AI661453, AI837181, AI849053, Airim, Akap14, Akap17b, Akap19, Aknad1, Aknaos, Alkbh6, Ammecr1, Ammecr1l,
Amy2a1, Ankdd1a, Ankdd1b, Ankef1, Ankmy1, Ankrd12, Ankrd22, Ankrd24, Ankrd28, Ankrd29, Ankrd33b, Ankrd34a, Ankrd34b, Ankrd34c, Ankrd35, Ankrd37, Ankrd40, Ankrd44, Ankrd48, Ankrd52, Ankrd55, Ankrd60, Ankrd61, Ankrd63, Ankrd65,
Ankrd66, Ankrd68, Ankrd69, Anks3, Ankub1, Anxa11os, Apobec4, Apol10a, Apol10b, Apol11a, Apol11b, Apol6, Apol8, Apol9a, Apol9b, Appbp2os, Arf4os, Arhgap15os, Arhgap27os1, Arhgap27os2, Arhgap27os3, Arhgef33, Arhgef40, Arl10, Arl14ep,
Arl14epl, Arl15, Arl16, Arl4aos, Arl6ip6, Arl9, Armc3, Armc7, Armcx2, Armcx4, Armcx5, Armcx6, Armh1, Armh2, Armh4, Asb10, Asb13, Asb14, Asb15, Asb16, Asb18, Asb3, Asb7, Asb8, Asnsd1,
Asphd1, Asphd2, Aste1, Astx2, Astx3, Astx5, Astx6, Atosa, Atosb, Atp5mj, Atp5mk, Atxn7l1, Atxn7l1os1, Atxn7l1os2, Atxn7l2, AU015336, AU015791, AU021063, AU021092, AU022252, AU022754, AU022793, AU040972, AV064505, AV099323,
AV356131, AW112010, AW121686, AW209491, AW554918, AW822252, Axdnd1, AY358078, AY702102, B020014A21Rik, B020018J22Rik, B020031H02Rik, B130011K05Rik, B130034C11Rik, B130046B21Rik, B230110G15Rik, B230112J18Rik, B230119M05Rik, B230206H07Rik, B230217C12Rik, B230217O12Rik, B230219D22Rik, B230303O12Rik, B230307C23Rik, B230312C02Rik,
B230317F23Rik, B230319C09Rik, B230322F03Rik, B230344G16Rik, B230354K17Rik, B230364G03Rik, B230369F24Rik, B230398E01Rik, B330016D10Rik, B3glct, B430119L08Rik, B430319G15Rik, B430319H21Rik, B630019K06Rik, B830012L14Rik, B830042I05Rik, B930059L03Rik, B930082K07Rik, B930095G15Rik, B9d1os, Baalc, Bacc1, Bach2it1, BB014433, BB031773,
BB218582, BB557941, Bbln, Bbof1, BC005537, BC006965, BC016579, BC020402, BC023719, BC025920, BC026762, BC028528, BC030343, BC030500, BC031361, BC035044, BC035947, BC037039, BC037704, BC039771, BC039966, BC042761, BC046251, BC048602, BC048671,
BC048679, BC049715, BC049739, BC051019, BC051077, BC051537, BC055402, BC061195, BC061237, BC065397, Bcas1os1, Bcas1os2, Bcas3os2, Bcl2l15, Bean1, Bend2, Bend4, Bend7, Blcap, Bloc1s6os, Bloodlinc, Bltp2, Bltp3a, Bltp3b, Bnip5,
Bola3, Bpifa2, Bpifa3, Bpifa6, Bpifb2, Bpifb3, Bpifb4, Bpifb5, Bpifb6, Bpifb9a, Bpifb9b, Bpifc, Brd10, Brd3os, Bri3bp, Brox, Bsdc1, Btbd16, Btbd17, Btbd19, Btbd35f10, Btbd35f12, Btbd35f13, Btbd35f14, Btbd35f15,
Btbd35f16, Btbd35f17, Btbd35f18, Btbd35f2, Btbd35f26, Btbd35f27, Btbd35f28, Btbd35f6, Btbd35f7, Btf3l4, C030006K11Rik, C030007H22Rik, C030013C21Rik, C030016D13Rik, C030017D09Rik, C030023E24Rik, C030032O16Rik, C030037F17Rik, C130013H08Rik, C130036L24Rik, C130050O18Rik, C130060C02Rik, C130073F10Rik, C130074G19Rik, C130083M11Rik,
C230021G24Rik, C230034O21Rik, C230066G23Rik, C2cd2, C2cd4c, C2cd4d, C330002G04Rik, C330004P14Rik, C330013E15Rik, C330018A13Rik, C330018D20Rik, C330019F10Rik, C330022C24Rik, C330024C12Rik, C430039J16Rik, C430042M11Rik, C530005A16Rik, C530050E15Rik, C630028M04Rik, C630043F03Rik, C730002L08Rik, C78197, C78283, C78859, C79798,
C820005J03Rik, C87436, C920006O11Rik, Cabcoco1, Cables2, Cabp7, Cage1, Caln1, Capsl, Capstert, Card19, Catsperg1, Catsperg2, Catsperh, Catsperq, Ccdc102a, Ccdc106, Ccdc107, Ccdc110, Ccdc112, Ccdc116, Ccdc12, Ccdc121, Ccdc121rt1, Ccdc121rt2,
Ccdc121rt3, Ccdc122, Ccdc127, Ccdc137, Ccdc138, Ccdc142, Ccdc146, Ccdc148, Ccdc149, Ccdc15, Ccdc150, Ccdc152, Ccdc157, Ccdc158, Ccdc159, Ccdc160, Ccdc162, Ccdc163, Ccdc166, Ccdc167, Ccdc169, Ccdc17, Ccdc171, Ccdc172, Ccdc174,
Ccdc175, Ccdc177, Ccdc178, Ccdc179, Ccdc18, Ccdc180, Ccdc181, Ccdc182, Ccdc184, Ccdc185, Ccdc187, Ccdc188, Ccdc190, Ccdc191, Ccdc192, Ccdc194, Ccdc196, Ccdc198, Ccdc200, Ccdc202, Ccdc27, Ccdc28a, Ccdc30, Ccdc34, Ccdc42os,
Ccdc43, Ccdc54, Ccdc6, Ccdc60, Ccdc70, Ccdc71l, Ccdc73, Ccdc74a, Ccdc77, Ccdc7a, Ccdc7b, Ccdc81, Ccdc82, Ccdc83, Ccdc85a, Ccdc89, Ccdc9, Ccdc90b, Ccdc92, Ccdc92b, Ccdc97, Ccdc9b, Ccer1, Ccer2, Ccser1,
Cd164l2, Cd200l1, Cd300c, Cd300e, Cd300ld2, Cd55os, Cdcp1, Cdcp2, Cdcp3, Cdiptos, Cdpf1, Cdr2, Cdr2l, Cdrt4, Cdrt4os2, Cdv3, Ceacam15, Ceacam18, Ceacam19, Ceacam23, Ceacam3, Ceacam5, Cebpzos, Cenpi, Cenpl,
Cenpm, Cenpo, Cenpp, Cep104, Cep112it, Cep112os1, Cep15, Cep170, Cep170b, Cep70, Cep95, Cerox1, Cfap100, Cfap107, Cfap119, Cfap141, Cfap144, Cfap20dc, Cfap210, Cfap299, Cfap300, Cfap36, Cfap68, Cfap73, Cfap74,
Cfap77, Cfap90, Cfap95, Cfap96, Cfap97d2, Chchd2l2, Chchd7, Chct1, Chd9, Chlsn, Chn1os1, Cib3, Cib4, Cilp2, Cimap1a, Cimap1b, Cimap1c, Cimap1d, Cimip1, Cimip2a, Cimip2b, Cimip2c, Cimip3, Cimip4, Cimip5,
Cimip6, Cimip7, Cinp, CK137956, Ckap2l, Ckap4, Clasrp, Cldn25, Cldn34c5, Cldn34c6, Cldnd1, Cldnd2, Clec18a, Clec1a, Clec2e, Clec2l, Clec2m, Clhc1, Clmb, Clptm1l, Clrn3, Cmbl, Cmc1, Cmc2, Cmss1,
Cmtm4, Cnbd1, Cnfn, Cnih1, Cntnap3, Cntrobos, Coa7, Commd10, Commd2, Commd3, Commd4, Commd8, Copg2os2, Cox6b2, Cox6c, Coxfa4l2, Cped1, Cphx1, Cpn2, Cpped1, Cpxcr1, Cracdl, Cracr2b, Creg2, Creld1,
Creld2, Crocc2, Crybg1, Crybg2, Csmd2, Csnk2a2ip, Cstpp1, Ct45a, Ct47, Ct55, Ctrcos, Ctxn1, Ctxn2, Ctxn3, Cuedc1, Cutal, Cyb5d1, Cylc1, Cylc2, Cyp4x1os, Cypt1, Cypt12, Cypt2, Cypt3, Cypt4,
Cyria, Cysrt1, Cyyr1, Czib, D030024E09Rik, D030028A08Rik, D030044L04Rik, D030047H15Rik, D030056L22Rik, D130009I18Rik, D130051D11Rik, D14Ertd670e, D16Ertd519e, D17Ertd648e, D17H6S53E, D330023K18Rik, D330037F02Rik, D330046F09Rik, D330050I16Rik, D3Ertd751e, D430018E03Rik, D430019H16Rik, D430020J02Rik, D430040D24Rik, D4Ertd617e,
D530014G21Rik, D530037P16Rik, D530049I02Rik, D5Ertd579e, D5Ertd605e, D630003M21Rik, D630010B17Rik, D630011A20Rik, D630014O11Rik, D630023F18Rik, D630039A03Rik, D630041G03Rik, D630045J12Rik, D730005E14Rik, D730045A05Rik, D730050B12Rik, D830024N08Rik, D830025C05Rik, D830030K20Rik, D830035M03Rik, D830044D21Rik, D8Ertd738e, D930007P13Rik, D930015M05Rik, D930019O06Rik,
D930020B18Rik, D930030I03Rik, Dbhos, Dcaf10, Dcaf12l1, Dcaf12l2, Dcaf17, Dcaf5, Dcaf8, Dcaf8l, Dcdc2b, Dcdc2c, Dcpp2, Dcpp3, Dcst2, Ddit4l, Defb18, Defb42, Defb50, Defb51, Dema1, Dexi, Dgcr6, Dhrs1, Dhrs13os,
Dhx58os, Dip2c, Dipk1a, Dipk1b, Dipk1c, Diras2, Disp2, Dleu7, Dlx4os, Dlx6os2, Dnaaf8, Dnaaf9, Dnah2os, Dnajc12, Dnajc14, Dnajc16, Dnajc21, Dnajc5b, Dnajc5g, Dnmt3aos, Dnmt3bos, Drc10, Drc11, Drc11l, Drc12,
Drc3, Drc8, Dreg1, E030003E18Rik, E030011O05Rik, E030018B13Rik, E030025P04Rik, E030037K01Rik, E030044B06Rik, E130018N17Rik, E130018O15Rik, E130101E03Rik, E130111B04Rik, E130112N10Rik, E130114P18Rik, E130116L18Rik, E130120K24Rik, E130215H24Rik, E130308A19Rik, E230013L22Rik, E230025N22Rik, E330010L02Rik, E330016L19Rik, E330018M18Rik, E330020D12Rik,
E330033B04Rik, E430016F16Rik, Ebpl, Ect2l, Eddm13, Eddm3b, Eeig1, Eeig2, Efcab10, Efcab12, Efcab14, Efcab15, Efcab3, Efcab5, Efcab6, Efcab8, Efcc1, Egfem1, Egfros, Elmod3, Emc1, Eml5, Eml6, Emx2os, Endod1,
Enkd1, Enox1, Entrep1, Entrep2, Entrep3, Eola1, Epcip, Eprn, Epsti1, Erfl, Erich1, Erich2, Erich2os, Erich3, Erich4, Erich5, Erich6, Erich6b, Ermard, Ermardl1, Ermardl2, Esp15, Esp16, Esp18, Esp23,
Esp24, Esp3, Esp31, Esp34, Esp36, Esp38, Esp4, Esp6, Esp8, Esyt3, Etd, Etnppl, Etos1, Eva1a, Eva1c, F630042J09Rik, F630111L10Rik, F630206G17Rik, F730035M05Rik, F730035P03Rik, F730311O21Rik, F830045P16Rik, Faddos, Fam110a, Fam110b,
Fam110d, Fam114a1, Fam114a2, Fam117a, Fam117b, Fam120aos, Fam120c, Fam124a, Fam124b, Fam131a, Fam131c, Fam133b, Fam13a, Fam13c, Fam149a, Fam151a, Fam151b, Fam162b, Fam163a, Fam163b, Fam167a, Fam167b, Fam168b, Fam169a, Fam169b,
Fam171a2, Fam171b, Fam174a, Fam174c, Fam177a, Fam178b, Fam180a, Fam181a, Fam181b, Fam184a, Fam184b, Fam185a, Fam186a, Fam186b, Fam187a, Fam187b, Fam193a, Fam193b, Fam199x, Fam204a, Fam216a, Fam216b, Fam217a, Fam217b, Fam219a,
Fam219aos, Fam219b, Fam221a, Fam221b, Fam222a, Fam222b, Fam227a, Fam227b, Fam228a, Fam228b, Fam229a, Fam229b, Fam234a, Fam234b, Fam236d, Fam236e, Fam236f, Fam240a, Fam240b, Fam241a, Fam241b, Fam243, Fam24a, Fam24b, Fam25a,
Fam32a, Fam3c, Fam43a, Fam43b, Fam47c, Fam78a, Fam78b, Fam81a, Fam81b, Fam89a, Fam8a1, Fam90a1a, Fam90a1b, Fam98c, Fancd2os, Far2os1, Far2os2, Faxc, Fbrsl1, Fbxo16, Fbxo21, Fbxo24, Fbxo30, Fbxo34, Fbxo40,
Fbxo41, Fbxo42, Fbxo46, Fbxo47, Fbxw10, Fbxw13, Fbxw14, Fbxw15, Fbxw16, Fbxw18, Fbxw19, Fbxw20, Fbxw21, Fbxw22, Fbxw24, Fbxw25, Fbxw26, Fbxw27, Fbxw28, Fcgbp, Fcgbpl1, Fgd6, Fgf2os, Fhad1, Fhad1os1,
Fhad1os2, Fhip2a, Fhip2b, Fhitos, Fibin, Filip1l, Firrm, Flacc1, Flywch1, Flywch2, Fmr1nb, Fnbp4, Fnd3c2, Fndc10, Fndc11, Fndc3c1, Fndc7, Fndc8, Fndc9, Focad, Foxd2os, Foxl2os, Foxo6os, Frey1, Frg2f1,
Frmpd1os, Frmpd3, Fsaf1, Fsbp, Fsd1l, Fsd2, Fsip1, Fsip2l, G630025P09Rik, G630030J09Rik, G630055G22Rik, G630064G18Rik, G630093K05Rik, G6bos, Gadl1, Galnt12, Galnt14, Galnt15, Galnt17, Galnt6os, Galnt9, Garem2, Garin5b, Gask1a, Gask1b,
Gata5os, Gatd3a, Gbx2, Gcat, Gcc1, Gcnt7, Gdpd4, Ggt6, Gimap1os, Gimap6, Gimd1, Ginm1, Gipc2, Gipc3, Gldnos, Glod5, Glt1d1, Glyatl3, Gm10007, Gm10010, Gm10030, Gm10033, Gm10115, Gm10135, Gm10153,
Gm10165, Gm10220, Gm10248, Gm10267, Gm10277, Gm10280, Gm10283, Gm10336, Gm10337, Gm10338, Gm10340, Gm10369, Gm10371, Gm10373, Gm10375, Gm10389, Gm10398, Gm10415, Gm10425, Gm1043, Gm10433, Gm10435, Gm10439, Gm10440, Gm10441,
Gm10445, Gm10457, Gm10466, Gm10475, Gm10489, Gm10494, Gm10501, Gm10505, Gm10510, Gm10512, Gm10522, Gm10532, Gm10535, Gm10536, Gm10538, Gm10545, Gm10550, Gm10556, Gm10558, Gm10564, Gm10584, Gm10614, Gm10631, Gm10635, Gm10636
